Organism: Homo sapiens
Source: Enrichr library Rare Diseases GeneRIF Gene Lists
Set type: genes associated with a disease
Resource: https://www.ncbi.nlm.nih.gov/gene/about-generif

Genes (199):
ACRBP, AFP, AKAP12, AKR1E2, AKT1, AKT3, APC, AQP1, AQP4, AR, AURKA, AURKB, AURKC, BAG3, BAX, BCL10, BCL2, BIRC7, BRAF, BSG, CBL, CCDC6, CCND2, CCNE1, CD274,
CD47, CDH1, CDKN1B, CDX2, CGB3, CLU, COMT, CTAG1B, CTNNB1, CXCL12, CXCR4, CYP19A1, CYP1A1, CYP1A2, CYP1B1, CYP27B1, CYP3A5, CYP3A7, DAD1P1, DDX3Y, DDX4, DHH, DHX9, DIABLO, DICER1,
DNMT3A, DNMT3B, ENTPD5, ERCC1, ERCC4, ERVK-6, ESR1, ESR2, ESRG, ETNK1, ETS1, ETV1, ETV4, FANCD2, FAS, FASLG, FGFR2, FHIT, FOXL2, FSHR, GCNT1, GHRL, GHSR, GJA1, GPER1,
GRB7, GSTM1, GSTP1, GSTT1, H1-4, HDAC9, HENMT1, HFE, HIF1A, HLA-DQA1, HLA-DQB1, HLA-DRB1, HMGA1, HMMR, HSD17B1, HSD17B4, HTRA2, IFNGR2, IL10, INHA, INHBA, KAT2A, KIF3B, KIT, KITLG,
KLF4, KRAS, L1TD1, LDHAP1, LGALS3BP, LIN28A, LIPG, LOC105377310, LPL, LTA, MAGEC2, MCFD2, MCL1, MIR142, MIR199A1, MIR199A2, MIR34B, MIR367, MIR371A, MIR372, MIR373, MME, MOK, MT-TS1, MTOR,
NANOG, NKX3-1, NLRP7, NODAL, NPY1R, NPY2R, NR2C2, NR4A2, NRAS, NRM, PARP1, PDPN, PIM3, PIWIL1, PIWIL2, PLAU, PLAUR, PLK1, PML, POU2AF1, POU5F1, PRAME, PRDM1, PRMT5, PROM1,
PRSS50, PTEN, PTGS2, PTTG1, RAD9A, RAF1, RASSF1, RB1, REG1A, RET, RNF20, RNF4, RNF40, ROR2, SALL4, SHH, SIRT3, SLC22A3, SLC5A5, SOX17, SOX2, SOX5, SOX8, SOX9, SPANXA1,
SPRY4, SQSTM1, SRY, ST14, SULT1A1, SULT1E1, TCL1A, TET1, TET2, TET3, TGFB1, TNF, TOP1, TOP2A, TP63, TPH1, TSPY1, UTF1, VDR, WDR77, WNT5A, XAF1, XIST, YBX2

Gene set: Germinoma
